GO term: ATP-dependent peptidase activity
Species: Homo sapiens
Database: Gene Ontology annotations
Description: Catalysis of the hydrolysis of peptide bonds, driven by ATP hydrolysis.
Identifier: GO:0004176
Parent terms: is a peptidase activity; is a ATP-dependent activity
Aspect: molecular function
Evidence codes: IBA biological aspect of ancestor; IDA direct assay; IEA electronic annotation; IMP mutant phenotype; TAS traceable author statement

Genes annotated directly (7):
- AFG3L2 (AFG3 like matrix AAA peptidase subunit 2): enables, IEA
- CLPP (caseinolytic mitochondrial matrix peptidase proteolytic subunit): enables, TAS; IEA; IBA
- CLPX (caseinolytic mitochondrial matrix peptidase chaperone subunit X): contributes to, IDA PMID:16115876
- LONP1 (lon peptidase 1, mitochondrial): enables, IMP PMID:14739292; IDA PMID:17420247; IDA (has input DELE1; part of protein catabolic process; occurs in mitochondrion) PMID:37327776; IDA PMID:8248235; 3 more
- LONP2 (lon peptidase 2, peroxisomal): enables, IEA
- SPG7 (SPG7 matrix AAA peptidase subunit, paraplegin): enables, IEA
- YME1L1 (YME1 like 1 ATPase): enables, IDA (has input TIMM17A; part of cellular response to stress) PMID:24315374; IMP PMID:27495975; IDA PMID:27786171; IDA PMID:29301859; 6 more

Complexes and other annotated entities (3):
- m-AAA protease complex, AFG3L2 variant: enables, IDA PMID:31327635
- m-AAA protease complex, AFG3L2-SPG7 variant: enables, IDA PMID:31327635
- Mitochondrial endopeptidase ClpXP complex: enables, IDA PMID:15522782
